Organism: Homo sapiens
Source: Harmonizome dataset GeneRIF Biological Term Annotations
Set type: biological term
Association: gene-biological term associations from literature-supported statements describing functions of genes
Measurement: association by literature curation

Genes (1117):
PPARD E2F5 ERCC2 SDC1 ZBTB33 CCDC80 DCC ALOX15 RBBP9 FGF10 MIR484 KLRK1 ABCB1 MAD2L1 POU5F1 YY1 PIDD1 S100A1 NIBAN1 MARCKSP1 CD40 HAS2 SPRY2 MBL2 LNPEP
EPS8 TMEM259 FOXA1 RAPH1 PPP2R1A CHEK2 DPP4 CXCR6 PDPN ESRRA HDAC3 CASP8 PKN1 ALDH3A1 DEK NCOA4 AURKB CYP1A1 WWOX SKP2 THADA CSF2 KDM1A CEACAM1 VEGFC
BIRC5 GATA4 GMNN EMP3 TMSB10 TERT TFDP1 CAGE1 STEAP1 SLC7A5 MSH3 EGLN2 MUC5AC XPO1 CPT1A HIC1 ALKBH2 RCC2 SOD2 POLR2A VPS4B CCR6 ITGAV HYAL1 GPR87
SLIT2 MDM2 RAD21 HNRNPK MIR146A EIF4G1 AGR3 NOTCH3 KIT ATP6V0A1 FUT8 TK1 TUSC3 EIF5A2 UVRAG CD68 ICAM1 SDHD PLAGL1 PBK BRCA2 AQP3 FAS ABCG2 XRCC3
ACE KRT5 SCARA3 PRKCA MIR204 PTPRJ CDK10 HIPK2 ADIPOR2 MYEOV BTC HOXA5 TXNRD2 SPINK5 DPYD STMN1 DDR2 INHBA ID1 HLA-G TIAM1 CDH13 BRCA1 MLH1 KLF4
CDC7 IL2RA HSD17B1 CCNE1 TSHR GLG1 MTA1 THRB MIR221 MMP14 MIR155 VASH1 XIAP BUB1B SELP TSLP MIR21 DLK1 QPCT CTSD ATP7B JAG2 MAP2K4 TJP1 DLC1
PML INHA ESM1 MMP9 PDGFB SPINK1 EGFR CRADD PPP1R13L DDX43 VGLL3 FRA11F ARG1 MDK TNC LHCGR CDH1 ENG ADAM28 MAP1LC3A FLG NKX2-1 APAF1 LOXL2 CHFR
EPHB4 ZFHX3 NOL3 CDC25A NPR1 FEN1 BMPER SCGB3A1 MEN1 MAPK1 ST14 MIR506 PGR PTPRD TLR3 KLK13 OGG1 NDRG1 APC ERCC1 HNRNPA2B1 CXCR4 MIR200A LYN C19orf33
DKK1 HSP90AA1 CHUK MIA ROR2 SRPX FLT4 ZNF385B FTL EDNRA PPP1R7 ENAH SOX2 NDRG2 MAGEC1 ACSM1 PLK2 ITGB6 B3GNT6 PAX5 VCL MSH6 ASIC1 PRNP DCN
MIR493 CDKN1A PSCA SLC19A1 EHMT2 IL10 TTF1 SHH BMP2 RARB MED19 PRKCD PCNX2 KDR SLC2A3 LIMS1 LGALS8 VWA5A AKT1 CLDN4 BAX CDX2 MIR22 PRKAG1 GJA1
CTSK RBP1 AGR2 GPER1 ELAVL1 ERBB2 NUMB PXN CREBBP HOXA7 DDIT3 CTAG1B NGF SIGLEC12 PIK3CA CD24 IGF2 SQSTM1 MYLK2 AQP1 MMP2 NUDT1 TNFRSF10D CYLD SLCO1B3
ADRB2 HAVCR1 CD3E SLC27A3 VDR FUBP1 WDR1 RGS16 MIR139 CRTC3 GATA1 CYP2R1 SOCS2 CD55 UBE2C BLTP2 CCDC6 SPOP PTK2B TNFRSF1B ETV1 PRDX3 TBXT AMER1 SOX10
HRAS HSPA9 MUC4 MUTYH PGC TPO CLDN2 KRT20 HILPDA MIR143 MIRLET7A3 PLEKHA7 NGFR TNFSF9 CDK1 TFF3 ITGB1 OXT CXCR3 CSF3 MDM4 LCN2 ETV6 EIF4EBP1 NR3C2
CSE1L CASR WT1 TCEAL4 NTRK1 SPP1 SFRP1 SLC2A1 RAD51 TFRC XRCC1 MOK UPK1B IL13 DDC IL17A MIR122 ZNF217 TSC1 HSPA4 E2F7 PHB1 LOXL3 ITGB4 EFNA1
STC2 EBAG9 FHIT KLK3 TERF1 ASPRV1 DAB2 PSMD9 RPS6KA6 SSTR2 HDC TWIST1 CD34 CTNNA2 CXCL16 BRMS1 MUC15 CUL4A UCHL1 FTH1 ETV5 ALCAM SALL2 SSTR5 ABCC3
POLE SLC22A17 LGALS9 FLOT2 CDC25C VIM KITLG BLM NBN OSM EML4 CRP CUL2 PPFIA1 MAPK8 TBP AKAP9 DIO1 MAPK3 GRHL2 NTRK3 CASP1 KRAS RAP1A HIF1AN
VCAN CTTN ING5 TPM1 MMP3 SP3 MST1R KRT15 SKI GATA3 SIM2 NRP2 LGR5 CDH16 CLDN7 TERF2 MCL1 KCNH1 HSPD1 CA9 CHAF1B CRYAB EP400 CALD1 USF1
NOP53 LOX BCL10 CKS1B PTK6 SULT1E1 TNFRSF11B NFIB BMP8B SLC5A8 SLC25A27 MSLN RAP1B VEGFA CXCL8 ILK PAX2 ASH2L AFP SERPINE1 TPX2 HSPB1 THBS2 NKX3-1 ERBB4
NEU3 CBX5 TSPAN1 TFPI2 PLIN2 ERBB3 FKBP10 KRT19 SIRT3 GLI1 CEACAM3 RAF1 ADAM17 PRKCSH EPCAM PTHLH SOX9 MMP1 CLDN3 ALKBH3 ACTN4 DMTF1 HLA-DPB1 TOP1 PADI2
PSEN2 P3H2 PITX1 BSG MME BECN1 SLC45A3 PPP1R9B FOXD3 BIRC2 SNAI2 EREG XPC TP73 DSC3 LEP DNMT1 PLAUR CDYL BMI1 MAGED1 CRTC1 CFLAR MCM7 PRKCI
FGFR2 EIF4E FAF1 CD74 CTSB DIO2 CSPG4 PIP HMMR CD151 ATF6 RET DBN1 WEE1 TP63 SMAD7 KRT8 RUNX3 YAP1 TNRC6A CAV1 MAL2 MIR452 PRSS8 HHIP
VHL DNTT HDAC1 SEPTIN4 SMO DPP3 TFF1 SATB2 LGALS7B GNAQ ANKRD2 CCN2 CD109 EFNB2 MUC1 NEUROD1 IRF8 TGFBR2 RAMP3 DLL1 CRIPTO PTK2 EZH2 CHPF GSTP1
SERPINA5 PPARG IGF2R KMT2C MTOR NDUFA13 NUTM1 GC CTCFL MUC16 E2F1 PSMB11 PECAM1 EGLN1 MIF CDKN1B JAK2 GAST UBE4B ROS1 PCNA PRKAB2 MT1M S100A2 PTGS2
CEBPA MIR296 GATA6 CLU NRAS MAGEA4 RELA S100A8 RIPK1 CCR7 USP28 CFL1 STAG2 EWSR1 IRF6 KAT7 ECM1 LIPH EIF6 ACKR3 CDKN2D SP1 CDC25B TP53 DGCR8
DEFB1 TOM1L1 PRRX1 IL6R TGFB1 PFN2 GOLM1 SMARCB1 FGF2 GADD45B SUFU IL15 NEK2 TEX10 NQO1 MKI67 ADAMTS18 ITGA5 NOG CCR5 LGALS1 CXCL13 ACTA2 CRISP3 MAML2
LRP1 MIR196A2 CALR MDC1 BRIP1 HSP90B1 MIA3 LOXL4 PEG10 FN1 RAB25 GSTM1 ERCC5 EGR1 SDHC KLF6 NOS2 MMP7 PPARA MAT2A CAMK1D PHLDA1 TNFRSF10A TNKS ADORA2B
SFN PTGS1 NEWENTRY VCP HAS3 GLT8D1 CCNA1 BNIP3 TLR9 STT3A STK11 SERPINB5 EZR MIR199A1 FOXP3 ANGPTL4 TNFSF13 DNMT3A HNF1B ATF3 SDHB LGALS3 RASSF1 HACE1 CDKN2A
PDGFRB CASP2 SIAH1 SMAD3 ARID1A S100A9 WNT1 IL23A TIMP3 TP53BP1 NDUFA10 SERPINH1 MTHFR MVP BCR NOTCH1 MSH2 PARK7 BRAF LAMB1 SRD5A2 FXYD3 RHEB TYMS PIK3CG
ALDH1A1 SCGN CLDN5 IFI16 ANKRD30A SRC CCNA2 TSG101 IDH2 PLXNB1 PRKCZ PRLR PLK1 SEPTIN9 NEIL2 RXRA MUC2 FASLG ANXA4 SKIL MYOD1 COL4A3 ST7 ST8SIA4 BAP1
VEGFD DICER1 ZEB1 TPD52 DIO3 ARG2 SNAI1 SCGB2A2 SLC5A5 FOLR1 HMOX1 NME1 JADE1 RHOD FOXP1 TGFBR1 DNAJB4 PROX1 SLC29A2 MAGEA3 ETS1 TNFRSF10B NAA15 TARBP2 FBXW7
CSF1 HPGD ATOH1 MCM2 CDKN1C DEFA1 MACC1 OVGP1 MYC RARA LEF1 DCT ASPH ADM WDFY2 NF1 ABI1 CXCL12 LXN SPANXA1 STAT3 ABL1 SMARCA2 DIABLO AGO1
MUC3A IGF1 FGFR3 HSPA5 HSPE1 DROSHA KPNA2 TMPRSS2 ANXA1 CASP14 MCM3 HAS1 EPO HPSE2 CD274 CD38 FOLH1B CYP19A1 AGO2 TNFSF10 WASHC5 SPRR2G FGFR1 IL32 RSF1
IGF2BP3 CKAP4 CHEK1 IDO1 S100A6 EPOR PRKAB1 EIF3H SOCS1 CD99 GHRH MUC5B GDF15 EMD ADAM15 PTEN RAD51C THBS1 MT1E TFAP2A MMP26 PLD1 IGF1R COPS5 OSMR
GABARAP ZNF382 TMSB4X EDN1 PBRM1 GALNT3 CHGA PSME3 PI3 TOP2A GPC3 HDAC6 CANT1 CREB1 RHOC PCGF2 AKT2 OCLN HMGB1 JUP PAX1 SPINT1 FOXM1 PRDX6 FSCN1
CD82 H4C16 BTG2 APEX1 EPAS1 CALCA CNR1 ADIPOR1 CASP10 AP2M1 TAF1B CTBP1 ELAC2 ERP29 TG NFKB1 RND3 EFNB1 MIR29C TIMP2 CATSPERZ AKT3 LZTS1 SERPINC1 UMPS
RAD50 MIR483 PIM1 THRA DSC2 NCR3LG1 DACT2 PINX1 CDC42 GSC S100A4 PARP1 DSG3 LGALS7 PALB2 ASCL1 NEIL1 TLR4 DMBT1 YBX2 ANXA2 PRDX1 FBN1 ACTA1 NTSR1
ADGRE5 C6orf136 CLDN6 MALT1 DEFA3 PTP4A2 LAMC2 CTNND1 AKAP13 NOB1 ZMIZ1 NTS E2F3 GLB1 PDCD4 LRIG1 TNFSF11 SMARCE1 SLPI MTSS1 CDH3 PROM1 ARID3B PTPN13 AURKA
CCND1 AXIN2 BCL2L1 MIR675 SPARC TNFRSF10C CADM1 EDNRB DEFB4A PDZK1IP1 BHLHA15 FAT1 DSC1 CTNNBIP1 MGMT L1CAM HNF4A NCOA2 GRK3 CASP6 PTTG1 SHC3 IL4 HOXA10 GPR55
CASP3 EMX2 TPM4 ATAD2 CDH11 PAK1 SERPINB3 C1QTNF6 WNT5A SMYD3 EPHA2 SMAD4 UPK2 ZNF384 MET PRKAA2 FGFR4 MIR146B PEBP1 PTCH1 CLVS1 PMS2 VEGFB NFKB2 MIR642A
ERAS MIR217 SFPQ CCL20 STRN ESR1 MTDH CDK4 CBX1 HOXB9 AXIN1 KNSTRN HLTF AGA TGFA SEMA4D MIR222 SELE MUC6 TRPS1 PDPK1 CCND3 HERC2 IGFBP5 UBE2Q1
UNC5C ANXA10 SLCO1B1 ERG AR CD44 F3 HSD11B2 TCF7L2 NAPSA PRL HERC3 PRKAG2 PELP1 ZEB2 CTNNA3 CXADR KRT7 FXR1 NACC1 TERC POSTN ANPEP CDKN2B TRIP12
TSGA10 SLC34A2 GZMB PRKAA1 HPSE HSPA1A PTOV1 ALK NCOA3 AHCYL2 SIRT1 NTRK2 CENPH MAGEA1 DEFB103B NAMPT NANOG GJB2 PIK3CB COL18A1 KRT18 ENDOG FOXN3 ESR2 AMACR
MYB FXYD5 DACT1 GSK3B TRPC6 FLCN SERPINB2 UPF1 CDC73 RB1 CCNG1 SAA1 PLAAT3 HSD3B1 ACVR1 BMPR2 PDX1 GHRHR PLAT POLR2F CTNNB1 REG4 SMAD2 PDGFRA MAP3K2
CDK6 CDC16 FUBP3 CDH2 KLF5 ATP2A3 JAG1 FLT1 SYNE1 HIF1A POLD1 MAL PSMB9 BCL2 POU1F1 PGK1 NOTCH2 HGF C1QBP ATM SALL4 HMGA2 PAX8 GSTT1 NFE2L2
STS F2RL1 CASP8AP2 HYAL2 IGFBP2 TNF GBP2 SPN MIR335 BIRC7 MAPRE3 MIR31 OR51E1 FASN IMP3 GATA5 CLDN1

Set: carcinomas
